# ICD10:M1

Organism: Homo sapiens
Source: DISEASES (Jensen lab), knowledge channel; confidence from 1 to 5

Genes annotated directly (5):
- SAA1 (serum amyloid A1): confidence 4, AmyCo
- HPRT1 (hypoxanthine phosphoribosyltransferase 1): confidence 4, UniProtKB-KW
- PRPS1 (phosphoribosyl pyrophosphate synthetase 1): confidence 4, UniProtKB-KW
- TTR (transthyretin): confidence 3, AmyCo
- SAA2 (serum amyloid A2): confidence 4, AmyCo

Genes annotated directly: confidence 5, MedlinePlus (43):
ABCG2, ALDH1A2, ANKRD55, ASTN2, CARD14, CCN6, CD247, COL11A1, CTLA4, DOT1L, FAS, GDF5, HLA-A, HLA-B, HLA-C, HLA-DPB1, HLA-DQA1, HLA-DQB1, HLA-DRB1, HLA-G, IL12B, IL13, IL23R, IL2RA, IL2RB,
IL6, LACC1, MCF2L, MIF, NCOA3, PTPN2, PTPN22, RUNX1, SLC11A1, SLC2A9, STAT4, TNF, TNFAIP3, TRAF1, TRAF3IP2, TYK2, UBE2L3, ZFP36L1
